# cellular response to progesterone stimulus

Organism: Homo sapiens
Source: Gene Ontology annotations
Aspect: biological process
Evidence codes: IDA direct assay; IEA electronic annotation; ISS sequence or structural similarity

Any process that results in a change in state or activity of a cell (in terms of movement, secretion, enzyme production, gene expression, etc.) as a result of a progesterone stimulus.

Genes annotated directly (5):
- ACOD1 (aconitate decarboxylase 1): involved in, ISS
- SOX10 (SRY-box transcription factor 10): involved in, IEA
- SRC (SRC proto-oncogene, non-receptor tyrosine kinase): involved in, ISS
- TRERF1 (transcriptional regulating factor 1): involved in, IDA PMID:17015480
- VPS54 (VPS54 subunit of GARP complex): involved in, IEA

Identifier: GO:0071393
Parent terms: is a response to progesterone; is a cellular response to steroid hormone stimulus; is a cellular response to ketone
